GOBP_REGULATION_OF_LYMPHOCYTE_APOPTOTIC_PROCESS
Mus musculus, MSigDB 2026.2.Mm, GO biological process

regulation of lymphocyte apoptotic process

Exact source: GO:0070228

Members (80):
Ada, Adam8, Arg2, Aurkb, Bax, Bbc3, Bcl10, Bcl2a1a, Birc7, Blm, Bmp4, Casp8, Ccl5, Cd24a, Cd27, Cd274, Cd3g, Cd44, Cd47, Cd74, Dock8, Efna1, Fadd, Fcmr, Fnip1,
Foxp1, Gimap8, Gpam, Hif1a, Hsh2d, Ido1, Il10, Il2, Il7r, Irs2, Jak3, Lgals3, Lyn, Mif, Mir106a, Mir106b, Mir18b, Mir19b-1, Mir19b-2, Mir20b, Mir363, Mir92-1, Mir92-2, Mir93, Myc,
Nfkbid, Noc2l, Ormdl3, P2rx7, Pdcd7, Perp, Pip, Pnp, Prelid1, Prkcq, Prkd2, Ptcra, Pten, Rag1, Ripk3, Rorc, Serpinb9, Siglec1, Slc39a10, Slc46a2, St3gal1, Sval2, Tgfb2, Tnfrsf4, Tnfsf4,
Trp53, Tsc22d3, Vhl, Wnt5a, Zc3h8
